microRNA set: 5330439K02Rik
Species: Mus musculus
Database: miEAA, NPInter mature

microRNAs (1):
mmu-miR-6240
